GO term: 4-hydroxyphenylpyruvate dioxygenase activity
Species: Caenorhabditis elegans
Database: Gene Ontology annotations
Description: Catalysis of the reaction: 4-hydroxyphenylpyruvate + O2 = homogentisate + CO2.
Identifier: GO:0003868
Parent terms: is a oxidoreductase activity, acting on single donors with incorporation of molecular oxygen, incorporation of two atoms of oxygen
Aspect: molecular function
Evidence codes: IBA biological aspect of ancestor; IEA electronic annotation; ISS sequence or structural similarity

Genes annotated directly (2):
- hpd-1 (4-hydroxyphenylpyruvate dioxygenase): enables, IEA; ISS; IBA
- C31H2.4 (Putative protein C31H2.4): enables, IEA; IBA
